Compound: dopamine
Species: Homo sapiens
Database: DSigDB
Evidence: ChEMBL activity

Targets (10):
- FEN1 (flap structure-specific endonuclease 1): Potency 843.7 nM
- HIF1A (hypoxia inducible factor 1 subunit alpha): Potency 10000.0 nM
- HSD17B10 (hydroxysteroid 17-beta dehydrogenase 10): Potency 501.2 nM; Potency 31622.8 nM
- EHMT2 (euchromatic histone lysine methyltransferase 2): Potency 8912.5 nM
- DRD1 (dopamine receptor D1): Potency 251.2 nM; Potency 100.0 nM
- ADRA2A (adrenoceptor alpha 2A)
- KDM4E (lysine demethylase 4E): Potency 15848.9 nM
- MPHOSPH8 (M-phase phosphoprotein 8): Potency 1062.1 nM
- TP53 (tumor protein p53): Potency 12589.3 nM
- RECQL (RecQ like helicase): Potency 14125.4 nM
